Compound: L-AP4
Species: Homo sapiens
Database: Probes & Drugs

Targets (5):
- GRM4 (glutamate metabotropic receptor 4): agonist; biochemical pActivity 6.5; cellular pActivity 6.65
- GRM7 (glutamate metabotropic receptor 7): agonist; biochemical pActivity 4.98
- GRM6 (glutamate metabotropic receptor 6): agonist; biochemical pActivity 7.0; cellular pActivity 6.0
- GRM8 (glutamate metabotropic receptor 8): agonist; biochemical pActivity 6.85; cellular pActivity 6.54
- CYP1A2 (cytochrome P450 family 1 subfamily A member 2): biochemical pActivity 4.5
